# positive regulation of ion transmembrane transporter activity

Organism: Mus musculus
Source: Gene Ontology annotations
Aspect: biological process
Evidence codes: ISO sequence orthology

Any process that activates or increases the activity of an ion transporter.

Genes annotated directly (3):
- Htr3a (5-hydroxytryptamine (serotonin) receptor 3A): involved in, ISO
- Trpc6 (transient receptor potential cation channel, subfamily C, member 6): acts upstream of or within, ISO PMID:10998353
- Htr3b (5-hydroxytryptamine (serotonin) receptor 3B): involved in, ISO

Further genes annotated to more specific terms (72):
Kcne3, Tcaf1, Alox5, Rgn, Asph, Kcnc2, Ptafr, Cacng2, Kcne2, Cracr2a, Reln, Gper1, Stac2, Cacnb3, Amigo1, Kcne1, Stim2, Stim1, Nlgn3, Arc, Ctss, Kcnk3, Vmp1, Myo5a, Edn1,
Tesc, Asic2, Atpsckmt, Coa8, Stimate, Nipsnap2, Casq1, Lrrc26, Wnk3, Fgf13, Wnk2, S100a1, Scn1b, Cacng3, Chp1, Strit1, Cacnb4, Ikbkb, Clcn2, Cacng8, Nedd4l, Lrrc55, Ednra, Kcnj11, Fgf14,
Adrb1, Prkg1, Stac3, Kcna1, Hcn1, Kif5b, Cacng4, Stac, Bmp4, Dnm2, Cnksr3, Plcg2, Ntsr1, Atp7a, Kcnc1, Lrrc38, Cacna2d1, Lrrc52, Atp2a1, Snap25, Pirt, Ehd3

Identifier: GO:0032414
Synonyms: positive regulation of ion transporter activity; up regulation of ion transporter activity; up-regulation of ion transporter activity; upregulation of ion transporter activity
Parent terms: is a regulation of transmembrane transporter activity; is a positive regulation of transporter activity; is a positive regulation of monoatomic ion transmembrane transport
Child terms with annotated genes: positive regulation of anion channel activity (3); positive regulation of ATPase-coupled calcium transmembrane transporter activity (4); positive regulation of cytochrome-c oxidase activity (4); positive regulation of sodium ion transmembrane transporter activity (10); positive regulation of AMPA receptor activity (7); positive regulation of cation channel activity (48)
